hypertrophic cardiomyopathy 4
Mus musculus, Rat Genome Database disease ontology annotations

A familial hypertrophic cardiomyopathy that has material basis in heterozygous, homozygous, or compound heterozygous mutation in the gene encoding cardiac myosin-binding protein C (MYBPC3) on chromosome 11p11.

Identifier: DOID:0110310
Synonyms: CMH4; familial hypertrophic cardiomyopathy 4
Parent terms: is a familial hypertrophic cardiomyopathy
Evidence codes: IAGP association of genotype and phenotype; ISO sequence orthology

Genes annotated directly (8):
- Tcap (titin-cap): ISO from ClinVar PMID:12507422
- Tnnt2 (troponin T2, cardiac): ISO from ClinVar PMID:25741868
- Ldb3 (LIM domain binding 3): ISO from ClinVar PMID:25741868
- Ryr2 (ryanodine receptor 2, cardiac): ISO from ClinVar
- Myh7 (myosin, heavy polypeptide 7, cardiac muscle, beta): ISO from ClinVar PMID:23233322
- Ncf1 (neutrophil cytosolic factor 1): ISO from ClinVar
- Braf (B-Raf proto-oncogene, serine/threonine kinase): ISO from ClinVar PMID:25741868
- Mybpc3 (myosin binding protein C, cardiac): IAGP from MouseDO; ISO from CTD; ISO from OMIM; 2 more
